# neuromuscular junction organization variant

Organism: Caenorhabditis elegans
Source: WormBase phenotype annotations

The proper localization and assembly of components at the junction of a neuron with a muscle cell varies from that observed in control animals.

Genes whose perturbation gives this phenotype (4):
- lev-9 (Protein lev-9): (allele) WBPaper00038066
- oig-4 (Immunoglobulin domain-containing protein oig-4): (allele) WBPaper00038066
- eat-18 (uncharacterized protein): (allele) WBPaper00038066
- lev-10 (CUB domain-containing protein): (allele) WBPaper00038066

Identifier: WBPhenotype:0002198
Parent terms: is a synaptogenesis variant
